# limbic system

Organism: Homo sapiens
Source: Harmonizome dataset TISSUES Curated Tissue Protein Expression Evidence Scores
Set type: tissue
Association: protein-tissue associations by integrating evidence from manual literature curation
Measurement: association by literature curation

A group of subcortical structures (as the hypothalamus, the hippocampus, and the amygdala) of the brain that are concerned especially with emotion and motivation. (BRENDA Tissue and Enzyme Source Ontology, BTO_0000928)

Genes (1181):
AAGAB, AARSD1, ABCA11P, ABCB8, ABCG2, ABCG4, ABHD13, ABLIM2, ABR, ABTB3, ACAP3, ACAT2, ACHE, ACLY, ACOT13, ACOT7, ACP1, ACSF2, ACTR10, ACTR3B, ACVR2A, ADAR, ADCY2, ADCYAP1R1, ADD1,
ADGRA2, ADGRV1, ADH4, ADIPOR2, ADORA1, ADORA2A, ADRA1A, ADRA1D, AFDN, AFTPH, AGBL4, AGPAT5, AGTPBP1, AHCYL2, AIF1L, AIFM2, AKAP13, AKAP6, AKAP7, ALDH18A1, ALDH1L1, ALDH4A1, ALDH6A1, ALDH7A1, ALPL,
AMIGO1, AMZ2, ANAPC4, ANK3, ANKRD19P, ANKRD28, ANKRD34A, ANKS1B, ANO3, ANXA6, AP3B2, AP3S2, APLN, APP, ARAP3, ARB2A, ARFGAP2, ARG2, ARHGAP21, ARHGAP33, ARHGAP36, ARHGEF28, ARHGEF3, ARHGEF7, ARHGEF9,
ARID4B, ARIH2, ARL13B, ARL8B, ARMC6, ARNT2, ARPP19, ARPP21, ARV1, ASB8, ASIC2, ASPH, ASPHD2, ASTE1, ATG14, ATG2A, ATOH8, ATOSB, ATP10B, ATP13A2, ATP13A4, ATP6AP2, ATP6V0A1, ATP6V1A, ATP6V1B2,
ATP6V1H, ATP8A2, ATRNL1, ATXN10, ATXN2L, ATXN7L3, B3GALT2, BACC1, BAIAP3, BBS10, BCAS1, BCKDHB, BCLAF3, BCORL1, BDH2, BEGAIN, BEST1, BEX1, BLMH, BLTP1, BLTP2, BMP8B, BMPER, BRF1, BRF2,
BRINP3, BRSK2, BTBD10, BTBD7, BTD, BTN3A1, BUD13, C14orf132, C1QTNF8, C1QTNF9, C1QTNF9B, C2CD5, CA10, CAB39, CACNA1C, CACNA1E, CACNB1, CACNB4, CADM2, CADM4, CADPS, CALB1, CALD1, CAMKK1, CAMKK2,
CAMTA2, CAP2, CAPN15, CAPN5, CAPZA2, CARM1, CARNS1, CASQ2, CBFA2T2, CBR1, CCAR2, CCDC3, CCDC88A, CCN3, CCNDBP1, CCNL2, CCNO, CCSER2, CCT2, CD164, CD47, CD55, CD99L2, CDC42, CDC50A,
CDH1, CDIP1, CDK18, CDK5R2, CDK5RAP2, CDKL2, CELF6, CEP44, CERS1, CES4A, CES5A, CFAP91, CGN, CHD6, CHIC1, CHID1, CHML, CHMP3, CHMP5, CHN1, CHRFAM7A, CHRNA2, CHRNA4, CHRNA7, CHTOP,
CINP, CISD3, CKMT1A, CKMT1B, CLCN6, CLDND1, CLIC6, CLK1, CLSTN1, CLTA, CMKLR2, CMPK1, CMSS1, CMTM8, CNIH4, CNN3, CNNM1, CNNM3, CNOT12, CNR1, CNTN1, COMMD1, COMMD5, COPB1, COPS3,
CORO2B, COX11, COX4I1, COX7A2, CPE, CPEB4, CPED1, CPNE8, CREBZF, CREG2, CRELD1, CRHBP, CRHR1, CRHR2, CRTC1, CRYL1, CSAD, CSTPP1, CTNNA1, CTNNA2, CTNNB1, CTXN2, CUL9, CX3CR1, CYCS,
CYFIP2, CYP26B1, CYP46A1, CYP7B1, D2HGDH, DAOA, DAPK1, DBNDD1, DBNDD2, DCLK1, DCLK2, DDB1, DDI2, DDX17, DDX23, DDX3X, DDX41, DENND1A, DENND5A, DEPDC4, DGCR6L, DGKH, DHX29, DMAC2L, DMTN,
DNAAF5, DNAH6, DNAJA1, DNAJA2, DNAJC24, DNAJC5, DNER, DNM1L, DOP1A, DPF1, DPP10, DPP6, DPYSL5, DRC1, DRC8, DRD5, DST, DTNA, ECHDC1, ECPAS, EEF1A2, EFS, EGLN1, EHD3, EIF1AX,
EIF2AK1, EIF3F, EIF5A, ELAC2, ELAVL3, ELAVL4, ELK1, ELMOD1, ELN, ELOA, ELOVL7, ELP1, ELP3, ELP5, EMC1, EMC7, EML4, EMX2, ENC1, ENKUR, ENOPH1, ENTPD5, ENTPD6, ENTREP2, ENTREP3,
ENY2, EPB41L1, EPHA4, EPM2A, ERBB3, ERCC6L2, ERGIC1, ERMP1, ESD, ETV4, EVA1C, EXD1, EXD2, EXT2, EXTL2, EYA3, EZH1, F8, FAAP20, FABP3, FAIM2, FAM107B, FAM169A, FAM171B, FAM20B,
FAM234A, FAM234B, FAXDC2, FBXL15, FBXL4, FBXL5, FBXW11, FGD6, FGF12, FIP1L1, FLI1, FLII, FLRT1, FLYWCH1, FMNL2, FN1, FOLH1, FOXJ3, FRA10AC1, FRAS1, FRMD4A, FRMPD2, FRMPD4, FRS2, FUT8,
FXYD6, FYRD1, FYTTD1, GABARAP, GABBR2, GABRA2, GABRG1, GAL3ST4, GALNT17, GALNT2, GALR2, GAPT, GARNL3, GARS1, GCLC, GEM, GEN1, GIN1, GK5, GLRB, GMFB, GNA12, GNA13, GNE, GNG7,
GOLT1B, GON4L, GPBP1, GPI, GPR142, GPR155, GPR17, GPR183, GPR61, GPR85, GPT2, GRAMD2A, GRIA1, GRIA3, GRIK4, GRIK5, GRIN1, GSDME, GSKIP, GSN, GSTK1, GSTM5, GTF2H1, GTF3C3, GTPBP10,
H2BC11, H2BC18, HAAO, HACE1, HADHA, HADHB, HAX1, HBS1L, HCFC2, HDAC10, HDX, HEATR5B, HECTD2, HEPN1, HERC3, HERC6, HLF, HM13, HMGN3, HMGN4, HOGA1, HOMER1, HP1BP3, HPCA, HPCAL4,
HS6ST1, HS6ST2, HS6ST3, HSDL2, HSP90AB1, HSPA13, HSPBP1, HTR2C, HTR3A, HTR4, HYDIN, HYI, ICE1, ID2, ID3, IFI16, IFIT5, IFNGR1, IFRD1, IFT22, IFT80, IL13RA1, IL34, IMPA1, ING2,
ING5, INO80C, INPPL1, INSIG2, INTS3, INTU, IPO9, ITGA3, ITGA6, ITIH5, ITM2C, ITPKB, IWS1, JADE1, JAZF1, JMJD1C, KALRN, KCNAB1, KCNAB2, KCNC2, KCNE4, KCNF1, KCNH2, KCNH6, KCNIP4,
KCNJ13, KCNJ4, KCNJ6, KCNN1, KCNN2, KCNT1, KCTD13, KDM2B, KDSR, KIAA0319L, KIF13B, KIF16B, KIF1A, KIF1C, KIF22, KIF5A, KIF6, KISS1R, KITLG, KIZ, KL, KLC4, KLF10, KLF12, KLF3,
KLHDC1, KLHL2, KLHL21, KLHL9, KLK11, KLK7, KLK8, L3MBTL2, LARP6, LCP1, LDLR, LDLRAD2, LEF1, LGALS8, LGI3, LHFPL1, LHFPL5, LHFPL6, LHX6, LIMA1, LIMK1, LINGO1, LMBR1, LMCD1, LMO3,
LONRF2, LOXL1, LPAR1, LPCAT1, LPIN1, LRP2BP, LRPPRC, LRRC49, LRRC4B, LRRC4C, LRRC7, LRRC70, LRRN3, LRTM1, LRTM2, LSM2, LSM4, LSR, LYPD6, LZTS2, MAD1L1, MAML2, MAMLD1, MAP1LC3A, MAP1S,
MAP3K5, MAP7, MAP7D1, MAP9, MAPK10, MAPK9, MAPRE2, MAT2B, MATR3, MB21D2, MBD6, MBP, MCF2L, ME3, MECR, MEF2A, MEIS3, MFAP3L, MFSD12, MFSD8, MIB1, MIR3187, MITD1, MKKS, MLANA,
MLC1, MMGT1, MOGS, MON2, MOSPD2, MPDZ, MPP1, MPP2, MPP7, MRAP2, MRAS, MRO, MRPL50, MRPL57, MRTFB, MSL3, MSRA, MSTO1, MTCH2, MTHFD1, MTMR7, MTMR9, MTNR1A, MTREX, MTRF1,
MTURN, MXI1, MYBBP1A, MYBPC1, MYCT1, MYH11, MYLK, MYO16, MYO18A, MYRIP, N4BP3, NADK, NAP1L6P, NAPB, NARS1, NCEH1, NCOA7, NDNF, NDOR1, NDRG2, NDRG4, NDUFAF2, NDUFAF4, NDUFB6, NDUFB7,
NDUFS1, NDUFS3, NEGR1, NEIL2, NEK4, NEK6, NELL1, NELL2, NEMP1, NEUROD6, NFASC, NFIB, NFKB1, NIM1K, NIPA1, NISCH, NKPD1, NLK, NMB, NMRK1, NOL9, NOS3, NOVA1, NPAT, NPL,
NPNT, NPTX1, NPY2R, NPY5R, NQO1, NR1D2, NRCAM, NRG1, NRIP2, NSD2, NSG2, NT5C2, NT5DC1, NT5M, NTM, NTRK2, NUAK1, NUDT12, NUDT3, NUP153, NUP93, NWD1, NXPE3, NXPH3, OLA1,
OLFM3, OLIG2, OPALIN, OPCML, OR7A5, ORC4, OSBPL8, OTUD5, OTUD6B, P2RY12, P2RY13, P4HTM, PACS2, PACSIN1, PAFAH1B1, PAK6, PALM2AKAP2, PAPLN, PAQR6, PARG, PARP9, PARS2, PCDH10, PCDH17, PCDH19,
PCDH20, PCDH9, PCID2, PCNX4, PCP4, PCSK2, PCYT1B, PDE2A, PDE4B, PDE4DIP, PDE6B, PDE8A, PDE8B, PDIA6, PDLIM2, PDP1, PDPR, PDYN, PEBP1, PEG3, PELI3, PEMT, PEX5L, PGM1, PGPEP1,
PHACTR1, PHACTR3, PHC2, PHC3, PHF14, PHF2, PHF24, PHIP, PHKA2, PHLPP2, PHYHD1, PHYHIPL, PI4K2A, PI4KAP2, PIAS1, PIGT, PIP4K2A, PIP5K1A, PIRT, PITHD1, PITPNM3, PKD1L2, PKN1, PLAAT3, PLCD1,
PLCD3, PLD6, PLEKHA5, PLEKHB1, PLEKHH1, PLPPR4, PLS3, PLXNA4, PLXNB3, PMCH, PMS2, PNMA5, PNPLA8, POGLUT1, PORCN, PPFIA2, PPIH, PPIL2, PPIL4, PPM1F, PPM1K, PPME1, PPP1R18, PPP1R9B, PPP2R2B,
PPP2R5A, PPP2R5C, PPP3CA, PPP4R3B, PRAF2, PRAG1, PRDM10, PRDX2, PREX1, PRICKLE4, PRKAR1B, PRKCB, PRKCD, PRKCG, PRKCZ, PRMT6, PRMT9, PRRG1, PRUNE2, PSD2, PSD4, PSMB5, PSMD9, PTER, PTGS1,
PTK2B, PTPDC1, PTPN5, PTPN7, PTPRR, PUM1, PWWP3B, PYCR3, QTRT1, R3HDM1, RAB14, RAB18, RAB24, RAB26, RAB27B, RAB40B, RAB6B, RABAC1, RAD52, RAN, RANBP10, RANBP2, RAP1B, RAP2A, RAPGEF4,
RASGRF2, RASSF8, RBBP6, RBM11, RBM24, RBM25, RBM26, RCN3, RDX, REPS2, RFC5, RGL2, RGPD8, RGS18, RGS3, RGS4, RHOB, RHOBTB3, RHOT1, RHPN2, RIC3, RICTOR, RIPOR1, RMDN3, RNASEK,
RNF111, RNF13, RNF170, RNF20, RNF207, RNF208, RNPS1, RPE65, RPF1, RPH3A, RPL17, RPL19, RPL28, RPN1, RPP21, RPRD1B, RPS6KC1, RRAGD, RRM2B, RRN3, RSKR, RSPO3, RTP5, RUFY2, RXRA,
RYR2, SAMD9L, SAP18, SARAF, SASS6, SATB1, SCAMP5, SCN3B, SCNN1D, SCRN1, SCYL1, SDCCAG8, SDHC, SEC22C, SEC23A, SEC31A, SEL1L3, SEMA4F, SEMA5B, SEPTIN2, SEPTIN3, SEPTIN4, SERPINA3, SERPINE2, SESN2,
SETD3, SETDB2, SETX, SGIP1, SGK1, SGSM3, SH3D19, SH3TC2, SHANK1, SHISA5, SHOC2, SIAE, SIAH3, SIRT5, SKAP2, SKIDA1, SLC11A2, SLC13A3, SLC16A12, SLC16A3, SLC17A7, SLC1A4, SLC22A15, SLC25A23, SLC25A29,
SLC25A37, SLC26A4, SLC2A3, SLC30A8, SLC35E3, SLC35F3, SLC37A3, SLC38A1, SLC39A14, SLC3A1, SLC4A10, SLC4A2, SLC4A3, SLC4A8, SLC5A7, SLC60A1, SLC6A17, SLC6A7, SLC6A8, SLC7A10, SLC7A8, SLC9D1, SLCO1C1, SLCO2B1, SLCO4A1,
SLF1, SLITRK1, SLITRK3, SMARCE1, SMC6, SMIM8, SMN1, SMN2, SMOX, SNAP25, SNN, SNRPF, SNTG1, SOD2, SORD, SPAG16, SPHKAP, SPIDR, SPIN1, SPOCK1, SPOCK2, SPSB3, SRD5A1, SRPRA, STIM2,
STK25, STKLD1, STMN4, STOM, STOX1, STRIP1, STT3A, STUM, STXBP6, STYK1, SUCLG2, SULT1A1, SULT4A1, SUMO1, SUSD1, SVOP, SYBU, SYNDIG1, SYNGAP1, SYNPR, SYP, SYT1, SYT11, SYT3, SYVN1,
TACO1, TAFA1, TAFA2, TAFA5, TAGLN3, TAMM41, TAX1BP1, TBC1D1, TBC1D2, TBCEL, TCAIM, TCF4, TDRD7, TDRKH, TENM2, TEPSIN, TESPA1, TFE3, TGFB1I1, THRA, THY1, TIGD6, TIMM44, TIMM9, TLE5,
TLK1, TLR4, TMED10, TMEFF1, TMEM108, TMEM126B, TMEM128, TMEM130, TMEM132C, TMEM132D, TMEM144, TMEM165, TMEM17, TMEM214, TMEM220, TMEM223, TMEM255A, TMEM273, TMEM41B, TMEM47, TMIE, TMSB4Y, TMTC1, TMTC3, TMX1,
TNFAIP1, TNK2, TNRC6B, TNS3, TOR1A, TP53BP2, TPD52, TPGS2, TPK1, TPM1, TPRG1L, TRAF5, TRAFD1, TRMT10B, TRPM3, TSC2, TSPYL2, TSSK1B, TTC8, TTYH2, TVP23A, TYW1, TYW1B, UBA6, UBAP1,
UBE2E1, UBE2J2, UBE2W, UBP1, UBQLN2, UCK1, UCMA, UGT2A1, UIMC1, UNC5B, UPRT, USP12, USP16, USP34, USP43, USP54, VAMP7, VEZT, VPS37C, VPS45, VPS8, VTI1B, VWA8, WDR36, WEE1,
WFS1, WSB1, WSB2, WTAP, WWC3, WWTR1, XPC, XPO1, YAF2, YIPF1, YWHAZ, ZBTB18, ZBTB33, ZC3H12B, ZC3H15, ZC3H6, ZCCHC9, ZDBF2, ZDHHC8, ZDHHC9, ZFAND6, ZFP62, ZFP82, ZFP90, ZMIZ2,
ZMYND11, ZMYND8, ZNF133, ZNF138, ZNF180, ZNF2, ZNF211, ZNF212, ZNF23, ZNF25, ZNF322, ZNF329, ZNF346, ZNF354B, ZNF41, ZNF48, ZNF506, ZNF540, ZNF569, ZNF600, ZNF611, ZNF618, ZNF620, ZNF649, ZNF662,
ZNF664, ZNF708, ZNF710, ZNF826P, ZNF839, ZSCAN18
